# positive regulation of TORC1 signaling

Organism: Rattus norvegicus
Source: Gene Ontology annotations
Aspect: biological process
Evidence codes: IBA biological aspect of ancestor; IEA electronic annotation; ISO sequence orthology; ISS sequence or structural similarity

Any process that activates or increases the frequency, rate or extent of TORC1 signaling.

Genes annotated directly (8):
- Rheb (Ras homolog, mTORC1 binding): involved in, ISS; IBA; ISO
- Rhebl1 (RHEB like 1): involved in, IBA
- Rraga (Ras-related GTP binding A): involved in, ISS; IBA; ISO
- Shq1 (SHQ1, H/ACA ribonucleoprotein assembly factor): acts upstream of or within, ISO
- Gpr137c (G protein-coupled receptor 137C): involved in, IBA
- Usp4 (ubiquitin specific peptidase 4): involved in, ISS; IEA; ISO
- Pip4p1 (phosphatidylinositol-4,5-bisphosphate 4-phosphatase 1): involved in, ISS; IEA; ISO
- Foxp1 (forkhead box P1): acts upstream of or within, ISO

Genes annotated directly: involved in, IEA; ISO (13):
Atp6v1d, Castor1, Cul3, Fnip1, Gpr155, Lamtor4, Pih1d1, Rnf167, Rragc, Seh1l, Sesn2, Srms, Tbk1

Genes annotated directly: involved in, IBA; IEA; ISO (4):
- Mios (meiosis regulator for oocyte development)
- Rragd (Ras-related GTP binding D)
- Wdr24 (WD repeat domain 24)
- Wdr59 (WD repeat domain 59)

Genes annotated directly: involved in, ISO (19):
- Atp6v0d1 (ATPase H+ transporting V0 subunit D1)
- Atp6v1a (ATPase H+ transporting V1 subunit A)
- Atp6v1e1 (ATPase H+ transporting V1 subunit E1)
- Clec16a (C-type lectin domain containing 16A)
- Csnk1a1 (casein kinase 1, alpha 1)
- Ctns (cystinosin, lysosomal cystine transporter)
- Ep300 (EP300 lysine acetyltransferase)
- Fnip2 (folliculin interacting protein 2)
- Gpr137b (G protein-coupled receptor 137B)
- Lars1 (leucyl-tRNA synthetase 1)
- Mat2a (methionine adenosyltransferase 2A)
- Rbx1 (ring-box 1)
- Rps6kb1 (ribosomal protein S6 kinase B1)
- Samtor (S-adenosylmethionine sensor upstream of mTORC1)
- Sik3 (SIK family kinase 3)
- Src (SRC proto-oncogene, non-receptor tyrosine kinase)
- Stambpl1 (STAM binding protein-like 1)
- Syk (spleen associated tyrosine kinase)
- Usp32 (ubiquitin specific peptidase 32)

Genes annotated directly: involved in, IBA; ISO (4):
Lamtor2 Lamtor5 Otud5 Rragb

Genes annotated directly: involved in, ISS; IBA; IEA; ISO (4):
Flcn, Klhl22, Lamtor3, Pim1

Genes annotated directly: involved in, ISS; ISO (10):
- Ogt (O-linked N-acetylglucosamine (GlcNAc) transferase)
- Atp6ap1 (ATPase H+ transporting accessory protein 1)
- Otub1 (OTU deubiquitinase, ubiquitin aldehyde binding 1)
- Sec13 (SEC13, nuclear pore and COPII component)
- Prmt1 (protein arginine methyltransferase 1)
- Akt1 (AKT serine/threonine kinase 1)
- Lamtor1l1 (late endosomal/lysosomal adaptor, MAPK and MTOR activator 1 like 1)
- Slc38a9 (solute carrier family 38, member 9)
- Lamtor1 (late endosomal/lysosomal adaptor, MAPK and MTOR activator 1)
- Atp6v0c (ATPase H+ transporting V0 subunit C)

Identifier: GO:1904263
Synonyms: positive regulation of TORC1 signal transduction; up regulation of TORC1 signal transduction; up regulation of TORC1 signaling; up-regulation of TORC1 signal transduction; up-regulation of TORC1 signaling; upregulation of TORC1 signal transduction
Parent terms: is a positive regulation of TOR signaling; is a regulation of TORC1 signaling
Regulates: positively regulates TORC1 signaling
